Phenotype: Tetralogy of Fallot
Species: Homo sapiens
Database: Human Phenotype Ontology gene annotations
Description: A congenital cardiac malformation comprising pulmonary stenosis, overriding aorta, ventricular septum defect, and right ventricular hypertrophy. The diagnosis of TOF is made if at least three of the four above mentioned features are present.
Identifier: HP:0001636
Synonyms: Tetrology of fallot
Parent terms: is a Conotruncal defect
Child terms with annotated genes: Tetralogy of Fallot with pulmonary stenosis (1)

Genes with this phenotype in their diseases (190):
- ALX1: Frontonasal dysplasia-severe microphthalmia-severe facial clefting syndrome (ORPHA:306542, occasional)
- ALX3 (ALX homeobox 3): frontorhiny (OMIM:136760)
- AMOTL1: craniofaciocardiohepatic syndrome (OMIM:621192, 1/1)
- ARHGAP31: Adams-Oliver syndrome 1 (OMIM:100300); Adams-Oliver syndrome (ORPHA:974, frequent)
- ARID1A: Coffin-Siris syndrome (ORPHA:1465, occasional)
- ARID1B: Coffin-Siris syndrome 1 (OMIM:135900); Coffin-Siris syndrome (ORPHA:1465, occasional)
- ARID2: Coffin-Siris syndrome (ORPHA:1465, occasional)
- ARVCF: 22q11.2 deletion syndrome (ORPHA:567, very frequent)
- BAZ1B: Williams syndrome (ORPHA:904, occasional)
- BICRA: Coffin-Siris syndrome 12 (OMIM:619325, 1/12)
- BRAF: LEOPARD syndrome 3 (OMIM:613707, 1/2)
- BRCA1 (BRCA1 DNA repair associated): Fanconi anemia (ORPHA:84, occasional)
- BRCA2: Fanconi anemia (ORPHA:84, occasional)
- BRIP1: Fanconi anemia (ORPHA:84, occasional)
- BUD23: Williams syndrome (ORPHA:904, occasional)
- CACNA1C: Timothy syndrome (OMIM:601005, 1/17)
- CASZ1 (castor zinc finger 1): 1p36 deletion syndrome (ORPHA:1606, occasional)
- CCDC22: 3C syndrome (ORPHA:7, frequent)
- CDK8: intellectual developmental disorder with hypotonia and behavioral abnormalities (OMIM:618748, 1/12)
- CDON: Microform holoprosencephaly (ORPHA:280200, occasional)
- CHD4: Sifrim-Hitz-Weiss syndrome (OMIM:617159, 3/5)
- CHD7: CHARGE syndrome (ORPHA:138, frequent); CHARGE syndrome (OMIM:214800)
- CHRM3: Prune belly syndrome (ORPHA:2970, occasional)
- CHUK: cocoon syndrome (OMIM:613630, 1/2)
- CITED2: Tetralogy of Fallot (ORPHA:3303, frequent)
- CLIP2: Williams syndrome (ORPHA:904, occasional)
- COMT: 22q11.2 deletion syndrome (ORPHA:567, very frequent)
- COX7B: linear skin defects with multiple congenital anomalies 2 (OMIM:300887, occasional)
- CRIPTO: Microform holoprosencephaly (ORPHA:280200, occasional)
- CXCR4: WHIM syndrome (ORPHA:51636, occasional)
- DACT1: Townes-Brocks syndrome (ORPHA:857, occasional)
- DDX11: Warsaw breakage syndrome (OMIM:613398, occasional)
- DDX3X: Toriello-Carey syndrome (ORPHA:3338, very rare)
- DDX59 (DEAD-box helicase 59): orofaciodigital syndrome V (OMIM:174300, 1/6); Orofaciodigital syndrome type 5 (ORPHA:2919, occasional)
- DGCR2: velocardiofacial syndrome (OMIM:192430, 3/16)
- DGCR6: velocardiofacial syndrome (OMIM:192430, 3/16)
- DGCR8: velocardiofacial syndrome (OMIM:192430, 3/16)
- DISP1 (dispatched RND transporter family member 1): Microform holoprosencephaly (ORPHA:280200, occasional)
- DLL1 (delta like canonical Notch ligand 1): Microform holoprosencephaly (ORPHA:280200, occasional)
- DLL4: Adams-Oliver syndrome (ORPHA:974, frequent)
- DNAJC30: Williams syndrome (ORPHA:904, occasional)
- DOCK6 (dedicator of cytokinesis 6): Adams-Oliver syndrome (ORPHA:974, frequent)
- DPF2: Coffin-Siris syndrome (ORPHA:1465, occasional)
- DPYSL5: 3C syndrome (ORPHA:7, frequent)
- EHMT1: Kleefstra syndrome due to 9q34 microdeletion (ORPHA:96147, occasional)
- EIF4H: Williams syndrome (ORPHA:904, occasional)
- ELN: Williams syndrome (ORPHA:904, occasional)
- EOGT: Adams-Oliver syndrome (ORPHA:974, frequent)
- ERCC4: Fanconi anemia (ORPHA:84, occasional)
- ESS2: velocardiofacial syndrome (OMIM:192430, 3/16)
- FAAP100: Fanconi anemia complementation group X (OMIM:621258, 1/4); Fanconi anemia (ORPHA:84, occasional)
- FANCA: Fanconi anemia (ORPHA:84, occasional)
- FANCB: Fanconi anemia (ORPHA:84, occasional)
- FANCC: Fanconi anemia (ORPHA:84, occasional)
- FANCD2: Fanconi anemia (ORPHA:84, occasional)
- FANCE: Fanconi anemia (ORPHA:84, occasional)
- FANCF: Fanconi anemia (ORPHA:84, occasional)
- FANCG: Fanconi anemia (ORPHA:84, occasional)
- FANCI: Fanconi anemia (ORPHA:84, occasional)
- FANCL: Fanconi anemia (ORPHA:84, occasional)
- FANCM: Fanconi anemia (ORPHA:84, occasional)
- FBXL4: mitochondrial DNA depletion syndrome 13 (OMIM:615471, 1/46)
- FGF8: Microform holoprosencephaly (ORPHA:280200, occasional)
- FGFR1: Microform holoprosencephaly (ORPHA:280200, occasional)
- FIG4: Yunis-Varon syndrome (ORPHA:3472, very rare); Yunis-Varon syndrome (OMIM:216340, 1/1)
- FKBP6: Williams syndrome (ORPHA:904, occasional)
- FLT4: Tetralogy of Fallot (ORPHA:3303, frequent); congenital heart defects, multiple types, 7 (OMIM:618780)
- FOXC2: lymphedema-distichiasis syndrome (OMIM:153400, 3/39)
- FOXF1 (forkhead box F1): alveolar capillary dysplasia with misalignment of pulmonary veins (OMIM:265380, 2/37); Congenital alveolar capillary dysplasia (ORPHA:210122, occasional)
- FOXH1: Microform holoprosencephaly (ORPHA:280200, occasional)
- FRYL: Pan-Chung-Bellen syndrome (OMIM:621049, 1/14)
- GABRD: 1p36 deletion syndrome (ORPHA:1606, occasional)
- GAS1 (growth arrest specific 1): Microform holoprosencephaly (ORPHA:280200, occasional)
- GATA4: ventricular septal defect 1 (OMIM:614429, 1/12); Tetralogy of Fallot (ORPHA:3303, frequent); 8p23.1 microdeletion syndrome (ORPHA:251071, occasional); 2 more
- GATA5 (GATA binding protein 5): Tetralogy of Fallot (ORPHA:3303, frequent); congenital heart defects, multiple types, 5 (OMIM:617912, 2/10)
- GATA6: Tetralogy of Fallot (ORPHA:3303, frequent); heart defects, congenital, and other congenital anomalies (OMIM:600001, 1/4); Pancreatic hypoplasia-diabetes-congenital heart disease syndrome (ORPHA:2255, occasional); 1 more
- GDF1: congenital heart defects, multiple types, 6 (OMIM:613854); Tetralogy of Fallot (ORPHA:3303, frequent); right atrial isomerism (OMIM:208530, 2/10)
- GJA5: Tetralogy of Fallot (ORPHA:3303, frequent)
- GLI2: Microform holoprosencephaly (ORPHA:280200, occasional)
- GNPAT: rhizomelic chondrodysplasia punctata type 2 (OMIM:222765, 1/1)
- GP1BB: 22q11.2 deletion syndrome (ORPHA:567, very frequent)
- GTF2I: Williams syndrome (ORPHA:904, occasional)
- GTF2IRD1: Williams syndrome (ORPHA:904, occasional)
- GTF2IRD2: Williams syndrome (ORPHA:904, occasional)
- HIBCH: Neurodegeneration due to 3-hydroxyisobutyryl-CoA hydrolase deficiency (ORPHA:88639, very rare); 3-hydroxyisobutyryl-CoA hydrolase deficiency (OMIM:250620, 1/1)
- HIRA: 22q11.2 deletion syndrome (ORPHA:567, very frequent)
- HSPG2: 1p36 deletion syndrome (ORPHA:1606, occasional)
- HYAL2: Muggenthaler-Chowdhury-Chioza syndrome (OMIM:621063, 2/6)
- INTU: short-rib thoracic dysplasia 20 with polydactyly (OMIM:617925, 1/2); orofaciodigital syndrome 17 (OMIM:617926, 1/1)
- JAG1: Tetralogy of Fallot (ORPHA:3303, frequent); Alagille syndrome due to a JAG1 point mutation (OMIM:118450); tetralogy of fallot (OMIM:187500); 1 more
- JMJD1C: 22q11.2 deletion syndrome (ORPHA:567, very frequent)
- KCNAB2: 1p36 deletion syndrome (ORPHA:1606, occasional)
- KDR: Tetralogy of Fallot (ORPHA:3303, frequent)
- LIMK1: Williams syndrome (ORPHA:904, occasional)
- LUZP1: 1p36 deletion syndrome (ORPHA:1606, occasional)
- MAD2L2 (mitotic arrest deficient 2 like 2): Fanconi anemia (ORPHA:84, occasional)
- MAPKAPK5: neurocardiofaciodigital syndrome (OMIM:619869, 1/3)
- MED16: Guillouet-Gordon syndrome (OMIM:621220, 6/20)
- METTL27: Williams syndrome (ORPHA:904, occasional)
- MKKS: McKusick-Kaufman syndrome (ORPHA:2473, occasional)
- MMP23B: 1p36 deletion syndrome (ORPHA:1606, occasional)
- MYRF: cardiac-urogenital syndrome (OMIM:618280)
- NCF1: Williams syndrome (ORPHA:904, occasional)
- NIPA1: 15q11.2 microdeletion syndrome (ORPHA:261183, very rare)
- NIPA2: 15q11.2 microdeletion syndrome (ORPHA:261183, very rare)
- NIPBL: Cornelia de Lange syndrome 1 (OMIM:122470, 1/24)
- NKX2-5: atrial septal defect 7 (OMIM:108900, 2/34); Tetralogy of Fallot (ORPHA:3303, frequent); tetralogy of fallot (OMIM:187500)
- NKX2-6: Tetralogy of Fallot (ORPHA:3303, frequent)
- NODAL: Microform holoprosencephaly (ORPHA:280200, occasional)
- NOTCH1: Adams-Oliver syndrome (ORPHA:974, frequent); aortic valve disease 1 (OMIM:109730, 1/14)
- NOTCH2: Alagille syndrome due to a NOTCH2 point mutation (OMIM:610205)
- NR2F2: congenital heart defects, multiple types, 4 (OMIM:615779, 1/10)
- NXN: Autosomal recessive Robinow syndrome (ORPHA:1507, occasional)
- PAH: Maternal phenylketonuria syndrome (ORPHA:2209, occasional)
- PALB2: Fanconi anemia (ORPHA:84, occasional)
- PAN2: developmental delay with variable cardiac and renal congenital anomalies and dysmorphic facies (OMIM:621384, 3/6)
- PDPN: 1p36 deletion syndrome (ORPHA:1606, occasional)
- PIGL: CHIME syndrome (ORPHA:3474, frequent); CHIME syndrome (OMIM:280000, 1/8)
- PIGN: Fryns syndrome (ORPHA:2059, frequent)
- PLXND1: Common arterial trunk (ORPHA:3384, occasional)
- PQBP1: Renpenning syndrome (OMIM:309500)
- PRDM16: 1p36 deletion syndrome (ORPHA:1606, occasional)
- PRKCZ: 1p36 deletion syndrome (ORPHA:1606, occasional)
- PTBP1: STAD syndrome (OMIM:621495, 1/1)
- PTCH1: Microform holoprosencephaly (ORPHA:280200, occasional)
- PUF60: Intellectual disability-cardiac anomalies-short stature-joint laxity syndrome (ORPHA:508498, occasional)
- RAB23 (RAB23, member RAS oncogene family): RAB23-related Carpenter syndrome (OMIM:201000)
- RAD21: Cornelia de Lange syndrome 4 (OMIM:614701, 1/2)
- RAD51: Fanconi anemia (ORPHA:84, occasional)
- RAD51C: Fanconi anemia (ORPHA:84, occasional)
- RBM10: TARP syndrome (OMIM:311900, occasional); TARP syndrome (ORPHA:2886, very rare)
- RBM8A: Thrombocytopenia-absent radius syndrome (ORPHA:3320, occasional); thrombocytopenia-absent radius syndrome (OMIM:274000, occasional)
- RBPJ: Adams-Oliver syndrome (ORPHA:974, frequent)
- RERE: 1p36 deletion syndrome (ORPHA:1606, occasional)
- RFC2 (replication factor C subunit 2): Williams syndrome (ORPHA:904, occasional)
- RFWD3: Fanconi anemia (ORPHA:84, occasional)
- RNU4ATAC: microcephalic osteodysplastic primordial dwarfism type I (OMIM:210710)
- ROR2: Autosomal recessive Robinow syndrome (ORPHA:1507, occasional)
- RPL11 (ribosomal protein L11): Diamond-Blackfan anemia 7 (OMIM:612562, occasional)
- RPL5: Diamond-Blackfan anemia 6 (OMIM:612561)
- RRAS2: noonan syndrome 12 (OMIM:618624, 1/9)
- RREB1: 22q11.2 deletion syndrome (ORPHA:567, very frequent)
- SALL1: Townes-Brocks syndrome 1 (OMIM:107480); Townes-Brocks syndrome (ORPHA:857, occasional)
- SALL4: Acro-renal-ocular syndrome (ORPHA:959, occasional); IVIC syndrome (OMIM:147750, 1/26)
- SEC24C: 22q11.2 deletion syndrome (ORPHA:567, very frequent)
- SEMA3E: CHARGE syndrome (ORPHA:138, frequent)
- SF3B2: craniofacial microsomia 1 (OMIM:164210)
- SF3B4: Nager acrofacial dysostosis (OMIM:154400)
- SHH: Microform holoprosencephaly (ORPHA:280200, occasional)
- SIX3: Microform holoprosencephaly (ORPHA:280200, occasional)
- SKI: 1p36 deletion syndrome (ORPHA:1606, occasional)
- SKIC2: Trichohepatoenteric syndrome (ORPHA:84064, very rare)
- SKIC3: trichohepatoenteric syndrome 1 (OMIM:222470, 1/12); Trichohepatoenteric syndrome (ORPHA:84064, very rare)
- SLC35A2: SLC35A2-CDG (ORPHA:356961, very rare)
- SLC37A4: congenital disorder of glycosylation, type IIw (OMIM:619525, 1/7)
- SLX4: Fanconi anemia (ORPHA:84, occasional)
- SMARCA4: Coffin-Siris syndrome (ORPHA:1465, occasional)
- SMARCB1: Coffin-Siris syndrome (ORPHA:1465, occasional)
- SMARCC2: Coffin-Siris syndrome (ORPHA:1465, occasional)
- SMARCD1: Coffin-Siris syndrome (ORPHA:1465, occasional)
- SMARCE1: Coffin-Siris syndrome (ORPHA:1465, occasional)
- SOX11: Coffin-Siris syndrome (ORPHA:1465, occasional)
- SOX4: Coffin-Siris syndrome (ORPHA:1465, occasional)
- SPECC1L: SPECC1L-related hypertelorism syndrome (ORPHA:1519, occasional)
- SPEN: 1p36 deletion syndrome (ORPHA:1606, occasional)
- SRCAP: Floating-Harbor syndrome (ORPHA:2044, very rare)
- STRA6: microphthalmia, syndromic 9 (OMIM:601186)
- STX1A: Williams syndrome (ORPHA:904, occasional)
- SUFU: Microform holoprosencephaly (ORPHA:280200, occasional)
- TAB2 (TGF-beta activated kinase 1 (MAP3K7) binding protein 2): congenital heart defects, multiple types, 2 (OMIM:614980)
- TBL2: Williams syndrome (ORPHA:904, occasional)
- TBX1: Tetralogy of Fallot (ORPHA:3303, frequent); 22q11.2 deletion syndrome (ORPHA:567, very frequent); DiGeorge syndrome (OMIM:188400); 3 more
- TGIF1: Microform holoprosencephaly (ORPHA:280200, occasional)
- TMEM260: structural heart defects and renal anomalies syndrome (OMIM:617478, 1/4)
- TMEM270: Williams syndrome (ORPHA:904, occasional)
- TMEM94: intellectual developmental disorder with cardiac defects and dysmorphic facies (OMIM:618316, 2/10)
- TUBG1: 15q11.2 microdeletion syndrome (ORPHA:261183, very rare)
- UBE2A (ubiquitin conjugating enzyme E2 A): X-linked intellectual disability, Nascimento type (ORPHA:163956, occasional)
- UBE2T: Fanconi anemia (ORPHA:84, occasional)
- UBE4B (ubiquitination factor E4B): 1p36 deletion syndrome (ORPHA:1606, occasional)
- UFD1: 22q11.2 deletion syndrome (ORPHA:567, very frequent)
- VAC14: Yunis-Varon syndrome (ORPHA:3472, very rare)
- VPS35L: 3C syndrome (ORPHA:7, frequent)
- VPS37D: Williams syndrome (ORPHA:904, occasional)
- WASHC5: Ritscher-Schinzel syndrome 1 (OMIM:220210); 3C syndrome (ORPHA:7, frequent)
- WT1: Meacham syndrome (ORPHA:3097, occasional); Meacham Winn Culler Syndrome (OMIM:608978, 1/13)
- XRCC2: Fanconi anemia (ORPHA:84, occasional)
- ZEB2: Mowat-Wilson syndrome due to a ZEB2 point mutation (ORPHA:261552, occasional); Mowat-Wilson syndrome due to monosomy 2q22 (ORPHA:261537, occasional)
- ZFPM2 (zinc finger protein, FOG family member 2): Tetralogy of Fallot (ORPHA:3303, frequent); tetralogy of fallot (OMIM:187500)
- ZIC2 (Zic family zinc finger 2): Microform holoprosencephaly (ORPHA:280200, occasional)

Genes in whose patients this phenotype was looked for and not seen (3):
- CXCR2 (C-X-C motif chemokine receptor 2): WHIM syndrome 2 (OMIM:619407, 0/4)
- KDM6A (lysine demethylase 6A): Kabuki syndrome 1 (OMIM:147920, 0/20)
- KMT2D (lysine methyltransferase 2D): Kabuki syndrome 1 (OMIM:147920, 0/20)

Further genes annotated to more specific terms (1):
- ROBO1 (roundabout guidance receptor 1)
